# cytosolic small ribosomal subunit

Organism: Homo sapiens
Source: Harmonizome dataset COMPARTMENTS Curated Protein Localization Evidence Scores
Set type: cellular component
Association: protein-cellular component associations by integrating evidence from manual literature curation
Measurement: association by literature curation

The small subunit of a ribosome located in the cytosol. (Gene Ontology, GO_0022627)

Genes (38):
- RPSA (ribosomal protein SA)
- RPS10 (ribosomal protein S10)
- RPS17 (ribosomal protein S17)
- RPS16 (ribosomal protein S16)
- RPS15 (ribosomal protein S15)
- RPS14 (ribosomal protein S14)
- RPS19 (ribosomal protein S19)
- RPS18 (ribosomal protein S18)
- FAU (FAU ubiquitin like and ribosomal protein S30 fusion)
- RPS27A (ribosomal protein S27a)
- RPS4X (ribosomal protein S4 X-linked)
- RPS7 (ribosomal protein S7)
- RPS6 (ribosomal protein S6)
- RPS5 (ribosomal protein S5)
- RPS3 (ribosomal protein S3)
- RPS2 (ribosomal protein S2)
- RPS9 (ribosomal protein S9)
- RPS8 (ribosomal protein S8)
- RPS11 (ribosomal protein S11)
- RPS12 (ribosomal protein S12)
- RPS4Y1 (ribosomal protein S4 Y-linked 1)
- RPS26 (ribosomal protein S26)
- RPS27 (ribosomal protein S27)
- RPS24 (ribosomal protein S24)
- RPS25 (ribosomal protein S25)
- RPS23 (ribosomal protein S23)
- RPS20 (ribosomal protein S20)
- RPS21 (ribosomal protein S21)
- RPS28 (ribosomal protein S28)
- RPS13 (ribosomal protein S13)
- HBA2 (hemoglobin subunit alpha 2)
- RPS15A (ribosomal protein S15a)
- HBA1 (hemoglobin subunit alpha 1)
- RPS3A (ribosomal protein S3A)
- RPS18P12 (ribosomal protein S18 pseudogene 12)
- RPS29 (ribosomal protein S29)
- MRPS7 (mitochondrial ribosomal protein S7)
- UBA52 (ubiquitin A-52 residue ribosomal protein fusion product 1)
